Gene set: Visual Cycle in Retinal Rods
Species: Homo sapiens
Database: Enrichr library Elsevier Pathway Collection
Set type: genes taking part in a curated pathway
Resource: http://www.transgene.ru/disease-pathways/

Genes (16):
- ABCA4 (ATP binding cassette subfamily A member 4)
- LRAT (lecithin retinol acyltransferase)
- RBP1 (retinol binding protein 1)
- RBP3 (retinol binding protein 3)
- RBP4 (retinol binding protein 4)
- RDH11 (retinol dehydrogenase 11)
- RDH12 (retinol dehydrogenase 12)
- RDH14 (retinol dehydrogenase 14)
- RDH5 (retinol dehydrogenase 5)
- RDH8 (retinol dehydrogenase 8)
- RGR (retinal G protein coupled receptor)
- RHO (rhodopsin)
- RLBP1 (retinaldehyde binding protein 1)
- RPE65 (retinoid isomerohydrolase RPE65)
- STRA6 (signaling receptor and transporter of retinol STRA6)
- TTR (transthyretin)
